# facial nerve disease

Organism: Saccharomyces cerevisiae S288C
Source: Alliance of Genome Resources disease annotations
Evidence codes: IEA electronic annotation

A cranial nerve disease that is located in the facial nerve (seventh cranial nerve.

Associated genes (1):
- SKO1 (Sko1p): marker via orthology, IEA based on Atf2 (Rno)

Further genes annotated to more specific terms (4):
CPR1, CPR3, PHO85, TUB2

Identifier: DOID:1756
Synonyms: acquired facial neuropathy; cranial nerve VII diseases; cranial nerve VII disorders; Facial Myokymia; Facial Myokymias; facial nerve diseases
Parent terms: is a mouth disease; is a cranial nerve disease
Child terms with annotated genes: facial neuralgia (1); facial paralysis (3)
